decreased organ of corti supporting cell number
Mus musculus (genes given as human orthologs), Harmonizome dataset MPO Gene-Phenotype Associations

decreased number of the highly differentiated epithelial cells with distinctive morphological features which surround the hair cells in the organ of Corti (Mammalian Phenotype Ontology, MP_0004497)

Link: http://www.informatics.jax.org/searches/Phat.cgi?id=MP:0004497
Set type: phenotype
Association: gene-phenotype associations from phenotyping studies of knockout mice
Measurement: association by various assays depending on phenotype

Genes (7):
- KCNQ1 (potassium voltage-gated channel subfamily Q member 1)
- FGF20 (fibroblast growth factor 20)
- FGFR1 (fibroblast growth factor receptor 1)
- SLC12A2 (solute carrier family 12 member 2)
- ATP2B2 (ATPase plasma membrane Ca2+ transporting 2)
- POU4F3 (POU class 4 homeobox 3)
- JAG2 (jagged canonical Notch ligand 2)
